# LHX9 (LIM homeobox 9)

Organism: Homo sapiens
Source: ChEA3 tissue library, brain
Content: genes co-expressed with the factor in samples of this tissue

Co-expressed genes (300):
EVX1, PTH2, C1QL4, RP3-412A9.15, MAB21L1, RP1-223D17.1, ATOH1, EVX2, RPS17P14, DCC, EBF3, NHLH2, LPAR4, CNR1, RPL12P24, DISP3, EOMES, DPYSL3, SLC39A10, KRT18P64, RP5-1097F14.1, PGAP1, RGMB, KIF21B, NREP,
SOX11, GPC2, MAB21L2, GNG2, MAP6, MTMR9, EFNA2, HNRNPA0, RP11-293B20.2, FNBP1L, RPS11, RP11-313C15.2, RPL23AP69, COL4A6, TUBB3, GRIN2D, EBF1, SLC17A6, IGSF3, PLPPR3, KRT8P33, CH507-42P11.2, CRMP1, EIF4G2, BCL11A,
SCRT2, MEX3B, THSD7A, KLF12, DCHS1, MYT1, TUBB2B, BARHL1, IGLON5, MAPK8, ST8SIA2, ST3GAL1, WDR26, IGFBPL1, LRRC55, TUBA1A, AFAP1, TUBB, OR8I2, SEMA6C, ZIC5, RP11-551L14.8, HSF2BP, MAGED4B, SBK1,
NKAIN1, NHLH1, VANGL2, KCNA6, CXCR4, DACH1, C11orf52, NNAT, INSM1, KCNH8, GNA13, AFDN, DPYSL5, CEP170, GPRASP3P1, CARMIL3, CACNA1H, RP11-432B6.1, LHX2, RBFOX2, PKIA, CELSR3, GDF7, PLXNA2, EBF2,
XPR1, NXPH4, FOXP2, ITGB7, VAT1, ZNF532, RP11-429P3.2, CADM1, NEUROG2, RPL26P34, KRT8P21, RP11-69L16.3, MAGED4, MATCAP1, TRO, NYNRIN, NEUROD4, SERTAD4, WNT2B, TOP2B, SLC35E2B, ZMIZ1, ASPG, TCP10L3, BASP1,
NFIA, RBPJP6, CRABP1, ROBO3, PTPRS, GSTO3P, SLC16A2, KLF7, CELF3, ANKRD55, COLEC11, POU4F2, MN1, RSPO3, SLCO5A1, INA, PRRT4, KAT6B, SNRPCP14, KLF2P4, SMPD3, NOVA2, LMBR1L, PPP1R17, KDM5B,
MID1, PTPRG, GOLGA2P7, TBC1D24, PRDM9, HIGD1AP6, WSB1, PHF21B, AC109829.1, PLXNA3, PRRC2B, GALNT7, TLCD3B, PRSS12, RP11-886H22.1, NFIB, DDX5, RP11-221H10.2, ZNF117, GAPDHP61, NSG1, ARL4D, RP11-456P18.2, RCN2, NOL4L,
RP11-486G15.1, BCL11B, POLR2B, USP22, BCOR, MTND5P40, PTP4A1, MLLT11, KMT2E, COL26A1, ZNF302, EFNB3, GSTA4, REM2, ATAT1, YWHAQ, LDB1, CITED2, HMGCR, TCF4, CTAGE7P, CMIP, HNRNPDL, ARHGAP33, LRRC77P,
RP11-124G5.1, AGO1, SAXO6, ACVR2B, TPBG, CTAGE10P, RP11-274B21.5, CACHD1, MEST, PCDHA6, FZD3, CHD7, ECEL1, CYSLTR2, CHST8, DBN1, RP3-403A15.5, MARCHF4, RPL21P43, ADAMTS7, STMN2, GPAM, RP11-343H5.4, NANOS1, EPHA5,
CBLB, CYTH2, ADAMTS10, AC008280.3, CLK1, ID4, GAP43, UBA1, MIB1, ARL10, CTB-96E2.2, TMEFF1, ZBTB12, NONO, CRYGC, ACRBP, RAB3D, FBN3, ACTG1, MAGED2, SHOX2, EPHB2, CLVS1, NCAM1, CPN2,
H3-3B, EYA2, DDX17, ERLIN2, TNPO1, LHX1, SLITRK6, YWHAZ, RFTN1P1, ELF2, MAGED1, TET3, SPATA31G1, GPR173, INTS2, DPYSL2, CHD4, CD24, TRIM67, TTYH3, RP11-47F1.1, CACNG4, GNG8, BARHL2, ZFTA,
RP1-6P5.2, ELAVL4, DCAF7, DCX, SLC44A2, GMIP, CTC-563A5.4, EEF1G, GTPBP1, KDM6B, CAMSAP3, CACNA2D1, XKR7, ZCCHC12, TUSC3, GPRIN3, ACLY, MMP15, CNNM2, CDON, KCNK17, EXOC2, RP11-333E13.4, FNDC5, NSG2
